Organism: Homo sapiens
Source: Enrichr library GO Biological Process 2026
Set type: genes annotated to a Gene Ontology biological process
Resource: http://www.geneontology.org/

Genes (139):
- ABCA4 (ATP binding cassette subfamily A member 4)
- ABLIM1 (actin binding LIM protein 1)
- ADGRV1 (adhesion G protein-coupled receptor V1)
- AIPL1 (AIP like 1 HSP90 co-chaperone)
- AOC2 (amine oxidase copper containing 2)
- ARR3 (arrestin 3)
- ATF6 (activating transcription factor 6)
- ATXN7 (ataxin 7)
- BBS2 (Bardet-Biedl syndrome 2)
- BEST1 (bestrophin 1)
- CABP1 (calcium binding protein 1)
- CABP2 (calcium binding protein 2)
- CABP4 (calcium binding protein 4)
- CABP5 (calcium binding protein 5)
- CACNA1F (calcium voltage-gated channel subunit alpha1 F)
- CDH23 (cadherin related 23)
- CHM (CHM Rab escort protein)
- CHRNB2 (cholinergic receptor nicotinic beta 2 subunit)
- CLRN1 (clarin 1)
- CNGA1 (cyclic nucleotide gated channel subunit alpha 1)
- CNGA3 (cyclic nucleotide gated channel subunit alpha 3)
- CNGB1 (cyclic nucleotide gated channel subunit beta 1)
- CNGB3 (cyclic nucleotide gated channel subunit beta 3)
- COL11A1 (collagen type XI alpha 1 chain)
- COL18A1 (collagen type XVIII alpha 1 chain)
- COL1A1 (collagen type I alpha 1 chain)
- COL2A1 (collagen type II alpha 1 chain)
- CRX (cone-rod homeobox)
- CRYAA (crystallin alpha A)
- CRYBA1 (crystallin beta A1)
- CRYBA2 (crystallin beta A2)
- CRYBA4 (crystallin beta A4)
- CRYBB1 (crystallin beta B1)
- CRYBB2 (crystallin beta B2)
- CRYBB3 (crystallin beta B3)
- CRYBG3 (crystallin beta-gamma domain containing 3)
- CRYGA (crystallin gamma A)
- CRYGB (crystallin gamma B)
- CRYGC (crystallin gamma C)
- CRYGD (crystallin gamma D)
- CRYGN (crystallin gamma N)
- CRYGS (crystallin gamma S)
- CRYZ (crystallin zeta)
- DHRS3 (dehydrogenase/reductase 3)
- DRAM2 (DNA damage regulated autophagy modulator 2)
- EFEMP1 (EGF-like fibulin extracellular matrix protein 1)
- EML2 (EMAP like 2)
- EYA3 (EYA transcriptional coactivator and phosphatase 3)
- EYA4 (EYA transcriptional coactivator and phosphatase 4)
- FSCN2 (fascin actin-bundling protein 2, retinal)
- GNAT1 (G protein subunit alpha transducin 1)
- GNAT2 (G protein subunit alpha transducin 2)
- GPR143 (G protein-coupled receptor 143)
- GPR179 (G protein-coupled receptor 179)
- GRK1 (G protein-coupled receptor kinase 1)
- GRM8 (glutamate metabotropic receptor 8)
- GUCA1A (guanylate cyclase activator 1A)
- GUCA1B (guanylate cyclase activator 1B)
- GUCA1C (guanylate cyclase activator 1C)
- GUCY2D (guanylate cyclase 2D, retinal)
- GUCY2F (guanylate cyclase 2F, retinal)
- IMPG1 (interphotoreceptor matrix proteoglycan 1)
- IMPG2 (interphotoreceptor matrix proteoglycan 2)
- KCNK9 (potassium two pore domain channel subfamily K member 9)
- KIFC3 (kinesin family member C3)
- KRT12 (keratin 12)
- LUM (lumican)
- MYO7A (myosin VIIA)
- MYO9A (myosin IXA)
- NDP (norrin cystine knot growth factor NDP)
- NR2E3 (nuclear receptor subfamily 2 group E member 3)
- NRL (neural retina leucine zipper)
- NXNL2 (nucleoredoxin like 2)
- NYX (nyctalopin)
- OAT (ornithine aminotransferase)
- OPA1 (OPA1 mitochondrial dynamin like GTPase)
- OPA3 (outer mitochondrial membrane lipid metabolism regulator OPA3)
- OPN1LW (opsin 1, long wave sensitive)
- OPN1MW (opsin 1, medium wave sensitive)
- OPN1MW2 (opsin 1, medium wave sensitive 2)
- OPN1MW3 (opsin 1, medium wave sensitive 3)
- OPN1SW (opsin 1, short wave sensitive)
- OPN4 (opsin 4)
- PAX2 (paired box 2)
- PAX6 (paired box 6)
- PCDH15 (protocadherin related 15)
- PDE6A (phosphodiesterase 6A)
- PDE6B (phosphodiesterase 6B)
- PDE6C (phosphodiesterase 6C)
- PDE6D (phosphodiesterase 6D)
- PDE6G (phosphodiesterase 6G)
- PDE6H (phosphodiesterase 6H)
- PITPNA (phosphatidylinositol transfer protein alpha)
- POU4F3 (POU class 4 homeobox 3)
- POU6F2 (POU class 6 homeobox 2)
- PRPH2 (peripherin 2)
- PRR4 (proline rich 4)
- RABGGTA (Rab geranylgeranyltransferase subunit alpha)
- RABGGTB (Rab geranylgeranyltransferase subunit beta)
- RAX (retina and anterior neural fold homeobox)
- RBP3 (retinol binding protein 3)
- RCVRN (recoverin)
- RD3 (RD3 regulator of GUCY2D)
- RDH10 (retinol dehydrogenase 10)
- RDH12 (retinol dehydrogenase 12)
- RDH5 (retinol dehydrogenase 5)
- RDH8 (retinol dehydrogenase 8)
- RGR (retinal G protein coupled receptor)
- RGS16 (regulator of G protein signaling 16)
- RHO (rhodopsin)
- RLBP1 (retinaldehyde binding protein 1)
- ROM1 (retinal outer segment membrane protein 1)
- RP1 (RP1 axonemal microtubule associated)
- RP2 (RP2 activator of ARL3 GTPase)
- RPE65 (retinoid isomerohydrolase RPE65)
- RPGR (retinitis pigmentosa GTPase regulator)
- RRH (retinal pigment epithelium-derived rhodopsin homolog)
- RS1 (retinoschisin 1)
- SFRP5 (secreted frizzled related protein 5)
- SIX3 (SIX homeobox 3)
- SIX6 (SIX homeobox 6)
- SLC24A1 (solute carrier family 24 member 1)
- SLC4A10 (solute carrier family 4 member 10)
- TACSTD2 (tumor associated calcium signal transducer 2)
- TGFBI (transforming growth factor beta induced)
- TH (tyrosine hydroxylase)
- TRPM1 (transient receptor potential cation channel subfamily M member 1)
- TULP1 (TUB like protein 1)
- TULP2 (TUB like protein 2)
- TYR (tyrosinase)
- UNC119 (unc-119 lipid binding chaperone)
- USH1C (USH1 protein network component harmonin)
- USH1G (USH1 protein network component sans)
- USH2A (usherin)
- VAX2 (ventral anterior homeobox 2)
- VSX1 (visual system homeobox 1)
- WFS1 (wolframin ER transmembrane glycoprotein)
- WHRN (whirlin)
- ZIC2 (Zic family zinc finger 2)

Gene set: Sensory Perception of Light Stimulus (GO:0050953)
